# hedgehog signaling pathway

Organism: Homo sapiens
Source: Harmonizome dataset KEGG Pathways
Set type: pathway
Association: protein-pathway associations from curated pathways
Measurement: association by literature curation

A series of molecular signals generated as a consequence of activation of the transmembrane protein Smoothened. (Gene Ontology, GO_0007224)

Genes (57):
LRP2, GLI3, WNT8A, BMP5, WNT6, PTCH2, WNT7B, BMP4, CSNK1E, CSNK1A1L, WNT16, WNT3, CSNK1D, BMP8A, ZIC2, GLI2, BMP8B, WNT3A, PRKX, WNT5A, PRKACB, BMP7, RAB23, PRKACG, STK36,
WNT10A, SMO, SUFU, SHH, WNT11, PTCH1, WNT2B, WNT7A, PRKY, WNT2, CSNK1A1, BMP2, WNT5B, IHH, WNT10B, BTRC, WNT4, WNT9B, FBXW11, DHH, CSNK1G3, GLI1, GSK3B, WNT9A, WNT8B,
WNT1, BMP6, CSNK1G2, CSNK1G1, PRKACA, HHIP, GAS1

Link: http://www.genome.jp/kegg/pathway/hsa/hsa04340.html
